Koolen de Vries syndrome
Rattus norvegicus, Rat Genome Database disease ontology annotations

A syndrome that is characterized by developmental delay, intellectual disability, muscle weakness (hypotonia), epilepsy, distinctive facial features and congenital malformations of the heart, urogenital tract and the central nervous system, and has material basis in either a chromosome 17 (17q21.31) microdeletion or a mutation in the KANSL1-gene.

Identifier: DOID:0050880
Synonyms: 17q21.31 deletion syndrome; 17q21.31 microdeletion syndrome; chromosome 17q21.31 deletion syndrome; Chromosome 17q21.31 Microdeletion Syndrome; KANSL1-related condition; KANSL1-related intellectual disability syndrome
Parent terms: is a autosomal dominant intellectual developmental disorder; is a chromosomal deletion syndrome; is a Multiple Abnormalities
Evidence codes: ISO sequence orthology; ISS sequence or structural similarity

Genes annotated directly (1):
- Kansl1 (KAT8 regulatory NSL complex subunit 1): ISO from CTD; ISO from OMIM; ISO from ClinVar PMID:16199547; 1 more
